# ZIC5 (Zic family zinc finger 5)

Organism: Homo sapiens
Source: ChEA3 tissue library, fibroblast
Content: genes co-expressed with the factor in samples of this tissue

Co-expressed genes (300):
REPS2, TNFSF11, STUM, HOXC12, ZFHX3, TSPAN7, CXXC4, SP8, BMP8B, GUCY1A1, BARX1, MMP13, SNX10, OR2I1, UBD, TGFB3, TEX101, GSG1L, RP11-777B9.5, RASD1, XIRP1, C11orf96, RNF144A, POU3F3, FMO1,
EGR3, IRF8, FOXO1, CPXM1, HEY2, COL10A1, PKNOX2, ZNF423, SLAMF8, PDPN, TDO2, XXBAC-BPG181B23.6, DTX1, KIAA1217, HCK, GHRHR, GOLM1, SFRP2, CHST15, MEGF10, ATF3, PDZRN4, NOD2, FOSB, LCP2,
PTGDR, CD74, OLFML2B, FXYD6, PER1, DSC2, CXCL13, PI15, SPON1, FOXB2, CGNL1, EGLN3, FGD5, TC2N, GBP5, TSPAN11, NRARP, LST1, SKOR2, ALPL, CASKP1, ENPP7P9, LEF1, ENPEP, PLEK,
NR4A3, MRC1, UBE2QL1, HLA-DRB4, HSPA7, MYCN, DSG2, CCR1, IDO1, IGLV3-25, TMBIM7P, AC096553.5, LHX8, FCGR3A, GSC, MMP7, SERPING1, DLL1, RP11-629O1.3, AC010184.1, LGI2, NKD2, PNRC1, CACNG5, MAP7,
GASK1A, CADPS2, FMOD, PELI1, CXADR, CCL18, SDK1, DCAF12L1, PTPRE, HAS1, DISP2, GGT5, ZIC2, SIGLEC20P, AC144838.2, EPSTI1, DUSP16, COL6A5, IGLV1-62, TNN, COL23A1, TAS2R38, RIMS4, SALL2, NLGN4X,
NFATC2, AC006499.5, ACNATP, RP11-154D9.1, RP11-407P15.2, SASH3, CD24, SINHCAF, KIF21B, STK26, CD86, AC006445.1, CBX2, AIF1L, IGHV4-34, VN1R38P, TAF4B, DENND1C, SORL1, RP11-51L5.4, CRABP1, HOOK1, RP11-554D14.2, CDH23, IQGAP2,
KIRREL2, LL22NC03-30E12.13, RP11-554D14.4, RP11-744J10.2, CCDC88C, TNFSF10, PTPRD, MMP9, F11R, RARRES2, SALL4P5, JUN, ZBED10P, MAL2, N4BP3, TNFAIP3, ARHGAP42, LRRC61, KCNK5, RP4-666O22.3, TYMP, BMP8A, CDH3, MMP11, P2RY1,
PHC1, CRYBG2, C4A, C1QA, JPH1, EGFL6, RPS27AP14, C1QB, FGFR2, RCC2, CD300A, CDH1, LIN28A, PLCL1, CSRNP1, ST14, SPARCL1, CXCL9, PLA2G3, BOD1P2, IGSF21, HSD11B2, RP5-862P8.2, AL031601.5, TRBV6-9,
TMEFF1, COX6CP17, SP6, IGKV1D-16, HSPA6, CD53, SPINT1, GPR139, FGFBP3, IGSF3, CBLC, ADAMTS4, AP1M2, CCN4, GRIP1, KLHDC7A, C1QC, C2, GRID2, SLC16A1, IGKV1D-42, EPHA1, GLDC, VANGL2, PCDH1,
SH2D2A, FAM169A, GPRIN2, LIN28B, GARIN4, UNC5C, KCNQ2, PRM2, TTC9, PFKFB3, BST2, RP11-505O17.1, OR5M10, LCK, PLXDC2, NECTIN1, LARGE2, KDF1, BNIP3P9, VSIG4, LSR, NOTCH1, BEND4, LRRN1, CRIP3,
ESRP1, GALNT17, TTLL5, CAMKV, LDLRAD4, NKAIN1, CNMD, GABRB3, PTBP3, SALL4, COX4I2, SLED1, PRSS8, CILP2, FGF11, POLR3G, AFDN, TNFRSF21, IKZF1, GUCY1B1, SEMA4D, JARID2, ZFP36, ZFP42, RP1-85D24.2,
USP44, TAFA4, AFAP1L2, PTPN6, POU3F1, PROKR1, RIMS3, CH17-224D4.2, GZMH, GPM6B, LRIG1, HTR7, CHST4, WSCD1, PCDH19, PTPRZ1, IGLC1, SPTBN2, OR1D4, SH3PXD2B, NKD1, GPR27, CLDN6, FNDC1, VRTN
